microRNA set: Prostate cancer
Species: Homo sapiens
Database: miEAA, miRPathDB KEGG mature

microRNAs (195):
hsa-let-7a-3p, hsa-let-7a-5p, hsa-let-7b-5p, hsa-let-7f-2-3p, hsa-miR-100-5p, hsa-miR-101-3p, hsa-miR-105-5p, hsa-miR-106a-5p, hsa-miR-106b-5p, hsa-miR-10b-5p, hsa-miR-1185-1-3p, hsa-miR-1185-2-3p, hsa-miR-1199-3p, hsa-miR-1233-5p, hsa-miR-124-3p, hsa-miR-125a-5p, hsa-miR-125b-1-3p, hsa-miR-125b-5p, hsa-miR-126-3p, hsa-miR-1268a, hsa-miR-1268b, hsa-miR-128-3p, hsa-miR-132-3p, hsa-miR-133a-3p, hsa-miR-133b,
hsa-miR-135a-5p, hsa-miR-139-5p, hsa-miR-140-5p, hsa-miR-141-3p, hsa-miR-143-3p, hsa-miR-144-5p, hsa-miR-145-5p, hsa-miR-146a-5p, hsa-miR-146b-5p, hsa-miR-148a-3p, hsa-miR-148b-3p, hsa-miR-150-3p, hsa-miR-152-3p, hsa-miR-153-3p, hsa-miR-155-3p, hsa-miR-155-5p, hsa-miR-15a-5p, hsa-miR-15b-5p, hsa-miR-16-1-3p, hsa-miR-16-5p, hsa-miR-17-5p, hsa-miR-181a-5p, hsa-miR-181b-5p, hsa-miR-182-5p, hsa-miR-184,
hsa-miR-185-5p, hsa-miR-1909-3p, hsa-miR-193a-3p, hsa-miR-193a-5p, hsa-miR-193b-3p, hsa-miR-194-5p, hsa-miR-195-5p, hsa-miR-196a-5p, hsa-miR-196b-3p, hsa-miR-196b-5p, hsa-miR-199a-3p, hsa-miR-199a-5p, hsa-miR-19a-3p, hsa-miR-200a-3p, hsa-miR-200b-3p, hsa-miR-200c-3p, hsa-miR-200c-5p, hsa-miR-203a-3p, hsa-miR-203a-5p, hsa-miR-204-5p, hsa-miR-205-5p, hsa-miR-2054, hsa-miR-206, hsa-miR-208b-3p, hsa-miR-20a-5p,
hsa-miR-20b-5p, hsa-miR-21-5p, hsa-miR-214-3p, hsa-miR-214-5p, hsa-miR-218-5p, hsa-miR-22-3p, hsa-miR-221-3p, hsa-miR-223-3p, hsa-miR-224-5p, hsa-miR-23b-3p, hsa-miR-25-3p, hsa-miR-26a-1-3p, hsa-miR-26a-5p, hsa-miR-27a-3p, hsa-miR-28-3p, hsa-miR-28-5p, hsa-miR-2861, hsa-miR-29a-3p, hsa-miR-29b-3p, hsa-miR-29c-3p, hsa-miR-3125, hsa-miR-3144-3p, hsa-miR-3148, hsa-miR-3153, hsa-miR-326,
hsa-miR-330-5p, hsa-miR-339-3p, hsa-miR-34a-3p, hsa-miR-34a-5p, hsa-miR-34b-5p, hsa-miR-34c-3p, hsa-miR-34c-5p, hsa-miR-3658, hsa-miR-365a-3p, hsa-miR-370-3p, hsa-miR-376a-3p, hsa-miR-376c-3p, hsa-miR-378a-3p, hsa-miR-378b, hsa-miR-3916, hsa-miR-3919, hsa-miR-422a, hsa-miR-424-5p, hsa-miR-425-5p, hsa-miR-4272, hsa-miR-429, hsa-miR-433-3p, hsa-miR-448, hsa-miR-449a, hsa-miR-451a,
hsa-miR-452-5p, hsa-miR-4524a-5p, hsa-miR-4524b-5p, hsa-miR-4527, hsa-miR-4632-3p, hsa-miR-4641, hsa-miR-4643, hsa-miR-466, hsa-miR-4680-3p, hsa-miR-4682, hsa-miR-4689, hsa-miR-4789-3p, hsa-miR-4789-5p, hsa-miR-486-5p, hsa-miR-488-5p, hsa-miR-492, hsa-miR-494-3p, hsa-miR-497-5p, hsa-miR-5003-5p, hsa-miR-5010-3p, hsa-miR-503-5p, hsa-miR-518c-3p, hsa-miR-518c-5p, hsa-miR-519d-3p, hsa-miR-520g-5p,
hsa-miR-543, hsa-miR-550a-3p, hsa-miR-5572, hsa-miR-574-3p, hsa-miR-582-5p, hsa-miR-585-3p, hsa-miR-590-5p, hsa-miR-6074, hsa-miR-630, hsa-miR-638, hsa-miR-6503-5p, hsa-miR-663a, hsa-miR-668-3p, hsa-miR-6722-3p, hsa-miR-6733-5p, hsa-miR-6739-5p, hsa-miR-6764-3p, hsa-miR-6786-3p, hsa-miR-6802-5p, hsa-miR-6808-3p, hsa-miR-6818-5p, hsa-miR-6824-3p, hsa-miR-6841-5p, hsa-miR-6859-5p, hsa-miR-6866-5p,
hsa-miR-6867-5p, hsa-miR-6885-5p, hsa-miR-7-5p, hsa-miR-708-5p, hsa-miR-7109-5p, hsa-miR-744-5p, hsa-miR-7845-5p, hsa-miR-7853-5p, hsa-miR-8068, hsa-miR-875-5p, hsa-miR-885-5p, hsa-miR-892b, hsa-miR-9-3p, hsa-miR-9-5p, hsa-miR-92a-3p, hsa-miR-93-5p, hsa-miR-95-3p, hsa-miR-96-5p, hsa-miR-98-3p, hsa-miR-98-5p
